GO term: positive regulation of transforming growth factor beta production
Species: Gallus gallus
Database: Gene Ontology annotations
Description: Any process that activates or increases the frequency, rate, or extent of production of transforming growth factor-beta.
Identifier: GO:0071636
Synonyms: positive regulation of TGF-B production; positive regulation of TGF-beta production; positive regulation of TGFB production; positive regulation of TGFbeta production; positive regulation of transforming growth factor-beta production
Parent terms: is a positive regulation of cytokine production; is a regulation of transforming growth factor beta production
Regulates: positively regulates transforming growth factor beta production
Child terms with annotated genes: positive regulation of transforming growth factor beta1 production (1)
Aspect: biological process
Evidence codes: IEA electronic annotation

Genes annotated directly (3):
- CD200 (CD200 molecule): involved in, IEA
- FERMT1 (fermitin family member 1): involved in, IEA
- SERPINF2 (serpin family F member 2): involved in, IEA

Further genes annotated to more specific terms (1):
ATP6AP2
